# Nagashima-type palmoplantar keratosis

Organism: Rattus norvegicus
Source: Rat Genome Database disease ontology annotations
Evidence codes: ISO sequence orthology

A nonepidermolytic palmoplantar keratoderma characterized by mild, well-demarcated, diffuse erythematous hyperkeratosis that is nonprogressive after the second decade of life which extends onto the dorsal surfaces of the palms and feet and the Achilles tendon area, with a high frequency of hyperhidrosis on the palms and soles and without flexion contractures or constricting bands that has material basis in homozygous or compound heterozygous mutation in the SERPINB7 gene on chromosome 18q21.33.

Genes annotated directly (1):
- Serpinb7 (serpin family B member 7): ISO from OMIM; ISO from ClinVar PMID:24514002

Identifier: DOID:0070555
Synonyms: NPPK; palmoplantar keratoderma Nagashima type; PPKN; SERPINB7-RELATED CONDITION; SERPINB7-RELATED DISORDERS
Parent terms: is a nonepidermolytic palmoplantar keratoderma; is a autosomal recessive disease; is a Diffuse Palmoplantar Keratoderma
